Organism: Rattus norvegicus
Source: Gene Ontology annotations
Aspect: biological process
Evidence codes: IEA electronic annotation; ISO sequence orthology; ISS sequence or structural similarity

Genes annotated directly (3):
- Cdk2 (cyclin dependent kinase 2): involved in, ISO
- Asb7 (ankyrin repeat and SOCS box-containing 7): involved in, IEA; ISO
- Cdk1 (cyclin-dependent kinase 1): involved in, ISS; IEA; ISO

Further genes annotated to more specific terms (12):
- Phf2 (PHD finger protein 2)
- Phf8 (PHD finger protein 8)
- Kmt2a (lysine methyltransferase 2A)
- Padi4 (peptidyl arginine deiminase 4)
- Dnmt3l (DNA methyltransferase 3 like)
- Tpr (translocated promoter region, nuclear basket protein)
- Rlf (RLF zinc finger)
- Dyrk1a (dual specificity tyrosine phosphorylation regulated kinase 1A)
- Elane (elastase, neutrophil expressed)
- Eri1 (exoribonuclease 1)
- Eri2 (ERI1 exoribonuclease family member 2)
- Eri3 (ERI1 exoribonuclease family member 3)

GO term: regulation of heterochromatin organization
Any process that modulates the frequency, rate, extent or location of heterochromatin organization.
Identifier: GO:0120261
Parent terms: is a regulation of chromatin organization
Regulates: regulates heterochromatin organization
Child terms with annotated genes: regulation of heterochromatin formation (13); negative regulation of heterochromatin organization (11); positive regulation of heterochromatin organization (2)
